abnormal descending aorta morphology
Mus musculus, Mouse Genome Informatics, Mammalian Phenotype annotations of single-gene genotypes

any structural anomaly of the part of the aorta extending from the arch of aorta to the point where it divides into the common iliac arteries

Identifier: MP:0009869
Synonyms: abnormal aorta descendens; abnormal pars descendens aortae
Parent terms: is a abnormal aorta morphology
Child terms with annotated genes: abnormal descending thoracic aorta morphology (3); abnormal abdominal aorta morphology (4); descending aorta dilation (2); descending aorta stenosis (1)

Genes whose perturbation gives this phenotype (3):
- Efemp2 (epidermal growth factor-containing fibulin-like extracellular matrix protein 2): Efemp2<tm1.1Chu>/Efemp2<tm1.1Chu> PMID:26178373
- Patz1 (POZ (BTB) and AT hook containing zinc finger 1): Patz1<tm1Pchi>/Patz1<tm1Pchi> PMID:22886576
- Slc2a10 (solute carrier family 2 (facilitated glucose transporter), member 10): Slc2a10<G128E>/Slc2a10<G128E> PMID:19028722

Further genes annotated to more specific terms (9):
Thsd4, Arhgap18, Tll1, Sufu, Klf15, Mrtfb, Lox, Micu2, Timp3
